# ZNF354B (zinc finger protein 354B)

Organism: Homo sapiens
Source: ChIP-Atlas target genes
Method: ChIP-seq peaks within 1 kb of the transcription start site, averaged over public experiments; at most 1,000 genes are listed

Genes ranked by mean peak score (467):
NAGPA, TSR3, GNPTG, LAMP1, HEXA, SUMF1, GABARAP, NEURL2, CTSA, WASHC2C, VPS33A, WASHC2A, BLOC1S1, PEPD, MARCHF8, TRMO, COMMD4, VPS50, HEPACAM2, HAGH, FAHD1, GBA1, ZNF507, GPATCH3, SPNS1,
NUDCD3, CEP162, KAT5, OPLAH, COMMD9, GRN, GATB, AMDHD2, SLC38A7, ZNF595, MCOLN1, RNF220, GET3, RIMOC1, GIGYF1, WASHC5, NSMCE2, RBM19, BROX, AIDA, NDUFAB1, KLHL12, PPT1, SHPK, CTNS,
WDR81, VMA12, POLDIP2, GPRASP3, TRMT1, VAC14, ATG14, WWP2, CLCN7, RAD9A, BAX, SLC35B2, QTRT1, CLN3, HNRNPH2, TOP3A, SMCR8, ATP6V0D1, MFSD1, MTHFR, CLCN6, RNASEK, VPS11, GTF2A1, ALG1,
TRAPPC2L, GALNS, TPP1, AP5Z1, TMEM185B, GLMP, ZFYVE26, IGF2R, RETREG2, CNPPD1, ATP6V1H, LMTK2, RMND1, DCPH1, ARFGEF2, SEC24C, ATP6V1C1, SNX8, XKR9, LACTB2, DVL2, SLC36A1, USP31, MED28, RIN3,
ZNF292, SLC61A1, GAA, RCBTB1, TSLIG1, RBBP4, ATP6V1G1, TBC1D30, GNS, FNDC3A, UBE2Q1, RRAGC, DOHH, UROD, HECTD3, SKAP2, COA7, NOL8, CENPP, UTP20, TOM1, FDX2, TMEM258, FEN1, CLPX,
CTSD, VPS26A, NAPA, ZZZ3, SUPV3L1, VPS41, RCAN1, ATP5F1E, RUFY1, LAMTOR1, UBE4B, ASPSCR1, LRRC37A3, ADCK1, LIN52, ALDH6A1, STX4, ATP6AP1, SPPL3, ILF3, NAGLU, HBP1, C1orf174, AFF4, SIRT1,
MFF, AGTRAP, ZSCAN31, WDR74, TMEM126B, DLG2, ARL8B, TSC2, NTHL1, COLEC11, DHDDS, DNAJB4, MTRNR2L2, PABPN1, RPUSD4, SIRAL1, NUP188, DOLK, LYG2, STRIP1, LSM10, FUCA2, VPS35L, DPP7, SREK1,
ADNP, VMA21, ATP6V0C, NRBF2, KDM4C, CSTB, CHM, LGALS8, MAFG, OSGEP, APEX1, SLC49A4, HSPBAP1, DUS3L, RRAGB, SBNO1, TMC6, USP17L5, USP17L30, USP17L29, USP17L28, USP17L27, USP17L26, USP17L25, USP17L24,
MITD1, SLC66A1, ATP6V0B, AKR7A2, ZNF322, VPS35, RHNO1, FOXM1, PSMC2, KAT7, SNRPA, ACTMAP, SAMD9L, PLD3, C19orf47, TYW2, CUL5, RENBP, TCN2, PES1, UQCRC2, DDX19B, AARS1, CCAR1, HPS1,
TSC1, GFI1B, MRPL27, EME1, CIZ1, PPFIA4, BHLHE40, UTP11, ARHGAP12, CDK7, PDE12, SIRT4, WSB1, TOPORS, TZMP1, PHF3, UBE2B, CDKL3, AHCYL2, RAD51AP1, FERRY3, TMEM116, ERP29, GET4, ANKRD12,
TNK2, SRSF2, MFSD11, CMTM3, NPAS4, PLBD2, PIP4K2C, SLC35A5, ATG3, TRAPPC8, STX6, LAMTOR3, GIT2, KIDINS220, MRPS2, PIERCE1, TMEM192, EPC1, TMEM131, GNB2, EEF2, ADAR, YTHDF3, NTPCR, TDG,
FNIP1, CUTA, NADK2, USF2, TAF6L, ASXL2, ZNF84, CDK4, EPG5, FAM13A, NTMT1, TM4SF19, ATF4, GALC, RAB22A, PET117, KAT14, TRPC4AP, HAPSTR1, VAPB, ZNF280A, CC2D2A, SAE1, TNRC6B, HPS5,
GTF2H1, STT3A, PIP4P1, FUT1, SLC25A38, MICOS13, HSD11B1L, TSR2, UVRAG, UBE3C, EIF4B, PALB2, DCTN5, TNPO2, SLC39A10, IMP4, VMA22, TRPM7, RAB21, AMZ2, NEU1, LZTR1, GNPDA1, DIP2B, DUSP3,
SGO1, HTR5A, RIT1, USP44, PTPDC1, ZC3H18, NAA40, MICU1, ERAP1, ATP6V1E1, TRUB2, TEX10, COQ4, SPG21, SEC14L1, OR10H4, LRRC37B, ZNF778, NOSIP, CALR, SCAMP4, ADAT3, BPTF, DLX2, SLC25A6,
TIMM13, SDHC, SOCS2, EMC2, STK40, UNK, TBX6, SPG11, PIK3C2A, MPND, PMVK, DNPH1, SFT2D2, FLCN, CAMK2D, SLC33A1, CCNG2, COX5A, UHMK1, ZNF367, MBD6, PANK4, ARID4A, TPRA1, MCM2,
CHMP4A, PDGFB, ZAP70, UBE2L3, MAPK3, LEPROTL1, SLC25A36, POLDIP3, GAGE2C, GAGE2B, GAGE2A, C12orf57, EIF5A2, CDK20, TFAP4, HPS3, COMMD8, KRTAP4-6, DNAJC13, DHX40, MAP1LC3B, FBXO31, SLC37A3, RBBP5, ZFYVE1,
ZNF438, UFD1, CDC45, DEPDC1, MLLT10, HOXC13, TMEM140, MCRIP1, D2HGDH, THOC6, HCFC1R1, FEM1A, PCM1, MRPL40, HIRA, ACBD5, UBAP2, SYF2, HOXB7, SDF4, RAD50, RAB3GAP2, B3GALT6, SRRM2, MAN2A2,
DHPS, ADK, RNF146, ACBD6, DYNLT4, BTBD19, ANKRD50, AP1AR, LNPK, NUP214, CCDC124, SLC35F6, MAPK1, PECAM1, H2BC15, H2AC15, PRAME, HSPA9, H4C8, LRRC39, RAB5A, EFHB, SRSF3, ARL2, DAP,
ZNF789, KLHL24, OR8G2P, CCDC137, DYNC2I2, TNXB, GRPEL2, PCBP1, PPIL2, TMED1, SNRPC, GUF1, SMIM30, ZNF74, USPL1, HMGB1, TSPOAP1
